Set: TG(18:4(6Z,9Z,12Z,15Z)/18:0/20:5(5Z,8Z,11Z,14Z,17Z))
Species: Homo sapiens
Database: Harmonizome dataset HMDB Metabolites of Enzymes
Link: http://www.hmdb.ca/metabolites/HMDB55377
Set type: metabolite
Association: protein-metabolite associations by manual literature curation
Measurement: association by literature curation

Genes (34):
- APOA1 (apolipoprotein A1)
- APOA4 (apolipoprotein A4)
- APOA5 (apolipoprotein A5)
- APOB (apolipoprotein B)
- APOC3 (apolipoprotein C3)
- APOE (apolipoprotein E)
- CD36 (CD36 molecule (CD36 blood group))
- CEL (carboxyl ester lipase)
- CES1 (carboxylesterase 1)
- CETP (cholesteryl ester transfer protein)
- CPT1A (carnitine palmitoyltransferase 1A)
- CPT1B (carnitine palmitoyltransferase 1B)
- CPT2 (carnitine palmitoyltransferase 2)
- DGAT1 (diacylglycerol O-acyltransferase 1)
- DGAT2 (diacylglycerol O-acyltransferase 2)
- LIPA (lipase A, lysosomal acid type)
- LIPC (lipase C, hepatic type)
- LIPE (lipase E, hormone sensitive type)
- LIPF (lipase F, gastric type)
- LIPG (lipase G, endothelial type)
- LPL (lipoprotein lipase)
- MGLL (monoglyceride lipase)
- MOGAT1 (monoacylglycerol O-acyltransferase 1)
- MOGAT2 (monoacylglycerol O-acyltransferase 2)
- MOGAT3 (monoacylglycerol O-acyltransferase 3)
- MTTP (microsomal triglyceride transfer protein)
- P4HB (prolyl 4-hydroxylase subunit beta)
- PLB1 (phospholipase B1)
- PNLIP (pancreatic lipase)
- PNLIPRP1 (pancreatic lipase related protein 1)
- PNLIPRP2 (pancreatic lipase related protein 2 (gene/pseudogene))
- PNPLA3 (patatin like domain 3, 1-acylglycerol-3-phosphate O-acyltransferase)
- PNPLA4 (patatin like domain 4, phospholipase and triacylglycerol lipase)
- SLC27A1 (solute carrier family 27 member 1)
